Organism: Homo sapiens
Source: Comparative Toxicogenomics Database

Therapeutic target genes (1):
- CAST (calpastatin): PMID 34365571

Marker or mechanism genes (9):
- SLC22A5 (solute carrier family 22 member 5): PMID 21641380
- IL6 (interleukin 6): PMID 25396421
- TNF (tumor necrosis factor): PMID 25396421
- TNFSF9 (TNF superfamily member 9): PMID 11745696
- SLC22A4 (solute carrier family 22 member 4): PMID 21641380
- TNFSF8 (TNF superfamily member 8): PMID 11745696
- SIVA1 (SIVA1 apoptosis inducing factor): PMID 16683188
- DNM1L (dynamin 1L): PMID 34365571
- SLC22A3 (solute carrier family 22 member 3): PMID 21641380

Disease: Coxsackievirus Infections
Identifier: MESH:D003384
